Set: PMC3348545-NIHMS263168-supplement-3.pdf-903-CAMK2D CAMK2D
Species: Homo sapiens
Database: Enrichr library Rummagene kinases
Study: PMC3348545
Set type: gene sets mined from supplementary tables of open-access papers
Resource: https://rummagene.com/

Genes (94):
- ADGRG6 (adhesion G protein-coupled receptor G6)
- ANTXR1 (ANTXR cell adhesion molecule 1)
- AP1S3 (adaptor related protein complex 1 subunit sigma 3)
- ARID5B (AT-rich interaction domain 5B)
- CAMSAP1 (calmodulin regulated spectrin associated protein 1)
- CCDC181 (coiled-coil domain containing 181)
- CCDC43 (coiled-coil domain containing 43)
- CD99L2 (CD99 molecule like 2)
- CDK13 (cyclin dependent kinase 13)
- CNST (consortin, connexin sorting protein)
- CRYBA1 (crystallin beta A1)
- DDX17 (DEAD-box helicase 17)
- DDX5 (DEAD-box helicase 5)
- DHX36 (DEAH-box helicase 36)
- ERRFI1 (ERBB receptor feedback inhibitor 1)
- ETFB (electron transfer flavoprotein subunit beta)
- FMNL2 (formin like 2)
- FRRS1 (ferric chelate reductase 1)
- FTH1P19 (ferritin heavy chain 1 pseudogene 19)
- FTHL17 (ferritin heavy chain like 17)
- GALNT12 (polypeptide N-acetylgalactosaminyltransferase 12)
- GFPT1 (glutamine--fructose-6-phosphate transaminase 1)
- GHSR (growth hormone secretagogue receptor)
- GM2A (ganglioside GM2 activator)
- GPN3 (GPN-loop GTPase 3)
- GPR37 (G protein-coupled receptor 37)
- GRK3 (G protein-coupled receptor kinase 3)
- HASPIN (histone H3 associated protein kinase)
- HINT3 (histidine triad nucleotide binding protein 3)
- HPS4 (HPS4 biogenesis of lysosomal organelles complex 3 subunit 2)
- IMPG2 (interphotoreceptor matrix proteoglycan 2)
- INHBC (inhibin subunit beta C)
- JAK2 (Janus kinase 2)
- KCNN2 (potassium calcium-activated channel subfamily N member 2)
- KLF13 (KLF transcription factor 13)
- LRIF1 (ligand dependent nuclear receptor interacting factor 1)
- LSM7 (LSM7 homolog, U6 small nuclear RNA and mRNA degradation associated)
- MAGED1 (MAGE family member D1)
- MAP2K5 (mitogen-activated protein kinase kinase 5)
- MBD4 (methyl-CpG binding domain 4, DNA glycosylase)
- MBNL2 (muscleblind like splicing regulator 2)
- MDH1 (malate dehydrogenase 1)
- METTL1 (methyltransferase 1, tRNA methylguanosine)
- MGME1 (mitochondrial genome maintenance exonuclease 1)
- MX1 (MX dynamin like GTPase 1)
- MX2 (MX dynamin like GTPase 2)
- NDUFS2 (NADH:ubiquinone oxidoreductase core subunit S2)
- NMRAL1 (NmrA like redox sensor 1)
- NRG3 (neuregulin 3)
- OR51G2 (olfactory receptor family 51 subfamily G member 2)
- OR7D4 (olfactory receptor family 7 subfamily D member 4)
- OSGEPL1 (O-sialoglycoprotein endopeptidase like 1)
- OXNAD1 (oxidoreductase NAD binding domain containing 1)
- P2RX2 (purinergic receptor P2X 2)
- PARP14 (poly(ADP-ribose) polymerase family member 14)
- PCGF1 (polycomb group ring finger 1)
- PCGF3 (polycomb group ring finger 3)
- PFKFB2 (6-phosphofructo-2-kinase/fructose-2,6-biphosphatase 2)
- PHF7 (PHD finger protein 7)
- PIGB (phosphatidylinositol glycan anchor biosynthesis class B)
- PLSCR1 (phospholipid scramblase 1)
- PPARA (peroxisome proliferator activated receptor alpha)
- PPM1D (protein phosphatase, Mg2+/Mn2+ dependent 1D)
- PRELP (proline and arginine rich end leucine rich repeat protein)
- PRPS1 (phosphoribosyl pyrophosphate synthetase 1)
- PSMB7 (proteasome 20S subunit beta 7)
- PTPRJ (protein tyrosine phosphatase receptor type J)
- RARG (retinoic acid receptor gamma)
- RDH10 (retinol dehydrogenase 10)
- RNF130 (ring finger protein 130)
- SELENOH (selenoprotein H)
- SEMA6A (semaphorin 6A)
- SLC35E1 (solute carrier family 35 member E1)
- SLC6A15 (solute carrier family 6 member 15)
- SRPK2 (SRSF protein kinase 2)
- STIL (STIL centriolar assembly protein)
- STK32B (serine/threonine kinase 32B)
- STRIP1 (striatin interacting protein 1)
- TFB1M (transcription factor B1, mitochondrial)
- TIGAR (TP53 induced glycolysis regulatory phosphatase)
- TIMM8B (translocase of inner mitochondrial membrane 8 homolog B)
- TM4SF1 (transmembrane 4 L six family member 1)
- TMEM145 (transmembrane protein 145)
- TMEM164 (transmembrane protein 164)
- TMEM243 (transmembrane protein 243)
- TMEM33 (transmembrane protein 33)
- TMSB4X (thymosin beta 4 X-linked)
- TNIK (TRAF2 and NCK interacting kinase)
- TTLL4 (tubulin tyrosine ligase like 4)
- UBTD2 (ubiquitin domain containing 2)
- UNC93A (unc-93 homolog A)
- UST (uronyl 2-sulfotransferase)
- WNK3 (WNK lysine deficient protein kinase 3)
- ZNHIT3 (zinc finger HIT-type containing 3)
